Gene set: RCC-FG2
Species: Homo sapiens
Database: Harmonizome dataset Sanger Dependency Map Cancer Cell Line Proteomics
Description: cell line derived from kidney (Catalogue of Somatic Mutations In Cancer)
Link: https://cellmodelpassports.sanger.ac.uk/passports/SIDM00819
Set type: cell line
Association: gene-cell line associations by differential expression of genes across cell lines
Measurement: protein expression by mass spectrometry

Higher abundance (99):
- SLC7A3 (solute carrier family 7 member 3)
- STX2 (syntaxin 2)
- EHD4 (EH domain containing 4)
- SEMA4B (semaphorin 4B)
- HELLS (helicase, lymphoid specific)
- CSNK2A2 (casein kinase 2 alpha 2)
- RNASET2 (ribonuclease T2)
- UROD (uroporphyrinogen decarboxylase)
- GLS2 (glutaminase 2)
- TRAJ9 (T cell receptor alpha joining 9)
- LMAN2L (lectin, mannose binding 2 like)
- GNPTAB (N-acetylglucosamine-1-phosphate transferase subunits alpha and beta)
- PCLO (piccolo presynaptic cytomatrix protein)
- FHL2 (four and a half LIM domains 2)
- PPP1R9A (protein phosphatase 1 regulatory subunit 9A)
- ATP2A3 (ATPase sarcoplasmic/endoplasmic reticulum Ca2+ transporting 3)
- ATN1 (atrophin 1)
- NEDD4L (NEDD4 like E3 ubiquitin protein ligase)
- TCN2 (transcobalamin 2)
- GNAI3 (G protein subunit alpha i3)
- SNCG (synuclein gamma)
- GBF1 (golgi brefeldin A resistant guanine nucleotide exchange factor 1)
- SLC17A5 (solute carrier family 17 member 5)
- AKR1B1 (aldo-keto reductase family 1 member B)
- ASL (argininosuccinate lyase)
- RBKS (ribokinase)
- UGT1A6 (UDP glucuronosyltransferase family 1 member A6)
- OFD1 (OFD1 centriole and centriolar satellite protein)
- ATF7IP (activating transcription factor 7 interacting protein)
- NOA1 (nitric oxide associated 1)
- NDRG1 (N-myc downstream regulated 1)
- HLA-G (major histocompatibility complex, class I, G)
- ARHGEF40 (Rho guanine nucleotide exchange factor 40)
- PITPNM1 (phosphatidylinositol transfer protein membrane associated 1)
- CUL1 (cullin 1)
- BAK1 (BCL2 antagonist/killer 1)
- NVL (nuclear VCP like)
- PTGFRN (prostaglandin F2 receptor inhibitor)
- VAMP3 (vesicle associated membrane protein 3)
- LOC101929615
- ERI1 (exoribonuclease 1)
- FBLIM1 (filamin binding LIM protein 1)
- TIPIN (TIMELESS interacting protein)
- SEC24A (SEC24 homolog A, COPII component)
- RAB30 (RAB30, member RAS oncogene family)
- PLSCR1 (phospholipid scramblase 1)
- COMMD6 (COMM domain containing 6)
- ATG5 (autophagy related 5)
- LPCAT1 (lysophosphatidylcholine acyltransferase 1)
- IGF2R (insulin like growth factor 2 receptor)
- GEMIN4 (gem nuclear organelle associated protein 4)
- BAZ2A (bromodomain adjacent to zinc finger domain 2A)
- DAB2 (DAB adaptor protein 2)
- PTRH1 (peptidyl-tRNA hydrolase 1 homolog)
- FRMD8 (FERM domain containing 8)
- HSD17B11 (hydroxysteroid 17-beta dehydrogenase 11)
- ADAM9 (ADAM metallopeptidase domain 9)
- DNM3 (dynamin 3)
- RPIA (ribose 5-phosphate isomerase A)
- AMOT (angiomotin)
- TRIOBP (TRIO and F-actin binding protein)
- ZFYVE16 (zinc finger FYVE-type containing 16)
- RNF31 (ring finger protein 31)
- MOV10 (Mov10 RNA helicase)
- SLC4A4 (solute carrier family 4 member 4)
- CDH26 (cadherin 26)
- PALS2 (protein associated with LIN7 2, MAGUK p55 family member)
- IL18R1 (interleukin 18 receptor 1)
- QSER1 (glutamine and serine rich 1)
- GLS (glutaminase)
- UBXN6 (UBX domain protein 6)
- ADGRG6 (adhesion G protein-coupled receptor G6)
- ANKH (ANKH inorganic pyrophosphate transport regulator)
- PLD2 (phospholipase D2)
- EPDR1 (ependymin related 1)
- DNHD1 (dynein heavy chain domain 1)
- CDC23 (cell division cycle 23)
- CALHM2 (calcium homeostasis modulator family member 2)
- TPM2 (tropomyosin 2)
- GLYR1 (glyoxylate reductase 1 homolog)
- SERPINA10 (serpin family A member 10)
- TRIP6 (thyroid hormone receptor interactor 6)
- KBTBD2 (kelch repeat and BTB domain containing 2)
- EXOC2 (exocyst complex component 2)
- UBA6 (ubiquitin like modifier activating enzyme 6)
- SURF4 (surfeit 4)
- ARMC6 (armadillo repeat containing 6)
- TPM1 (tropomyosin 1)
- TRIM32 (tripartite motif containing 32)
- FAM120B (family with sequence similarity 120 member B)
- CROT (carnitine O-octanoyltransferase)
- RHEB (Ras homolog, mTORC1 binding)
- WDR74 (WD repeat domain 74)
- PCDHB4 (protocadherin beta 4)
- CCDC59 (coiled-coil domain containing 59)
- CAPZA2 (capping actin protein of muscle Z-line subunit alpha 2)
- RELL1 (RELT like 1)
- AMPD2 (adenosine monophosphate deaminase 2)
- ZFTRAF1 (zinc finger TRAF-type and ring finger containing 1)

Lower abundance (98):
- RHOA (ras homolog family member A)
- U2AF2 (U2 small nuclear RNA auxiliary factor 2)
- DPYD (dihydropyrimidine dehydrogenase)
- ZC3H11A (zinc finger CCCH-type containing 11A)
- SLFN11 (schlafen family member 11)
- TARBP1 (tRNA guanosine 2 -O-methyltransferase TARBP1)
- PDHB (pyruvate dehydrogenase E1 subunit beta)
- LOC101928572 (uncharacterized LOC101928572)
- NR1I3 (nuclear receptor subfamily 1 group I member 3)
- NOP58 (NOP58 ribonucleoprotein)
- DNAJB12 (DnaJ heat shock protein family (Hsp40) member B12)
- GTF3C2 (general transcription factor IIIC subunit 2)
- DDX5 (DEAD-box helicase 5)
- ARID1B (AT-rich interaction domain 1B)
- SUMO2 (small ubiquitin like modifier 2)
- IKZF1 (IKAROS family zinc finger 1)
- ORC2 (origin recognition complex subunit 2)
- PTBP2 (polypyrimidine tract binding protein 2)
- MIER1 (MIER1 transcriptional regulator)
- OAT (ornithine aminotransferase)
- KNOP1 (lysine rich nucleolar protein 1)
- HEXIM1 (HEXIM P-TEFb complex subunit 1)
- ACTL6A (actin like 6A)
- STX17 (syntaxin 17)
- LRRC57 (leucine rich repeat containing 57)
- PAM16 (presequence translocase associated motor 16)
- DKC1 (dyskerin pseudouridine synthase 1)
- NOP10 (NOP10 ribonucleoprotein)
- SLC12A2 (solute carrier family 12 member 2)
- RUFY3 (RUN and FYVE domain containing 3)
- INTS3 (integrator complex subunit 3)
- GLRX5 (glutaredoxin 5)
- HNRNPA1 (heterogeneous nuclear ribonucleoprotein A1)
- ZGPAT (zinc finger CCCH-type and G-patch domain containing)
- PURA (purine rich element binding protein A)
- HIBCH (3-hydroxyisobutyryl-CoA hydrolase)
- BLOC1S5 (biogenesis of lysosomal organelles complex 1 subunit 5)
- ILF2 (interleukin enhancer binding factor 2)
- RPF2 (ribosome production factor 2 homolog)
- SNRPD3 (small nuclear ribonucleoprotein D3 polypeptide)
- ERO1B (endoplasmic reticulum oxidoreductase 1 beta)
- RNF181 (ring finger protein 181)
- ACTN3 (actinin alpha 3)
- ALG2 (ALG2 alpha-1,3/1,6-mannosyltransferase)
- DCUN1D5 (defective in cullin neddylation 1 domain containing 5)
- TRDN (triadin)
- FBL (fibrillarin rRNA 2'-O-methyltransferase)
- KAT7 (lysine acetyltransferase 7)
- SKIC3 (SKI3 subunit of superkiller complex)
- HNRNPDL (heterogeneous nuclear ribonucleoprotein D like)
- SNRPE (small nuclear ribonucleoprotein polypeptide E)
- DUT (deoxyuridine triphosphatase)
- NHP2 (NHP2 ribonucleoprotein)
- CYCS (cytochrome c, somatic)
- LENG1 (leukocyte receptor cluster member 1)
- RNF14 (ring finger protein 14)
- CHD5 (chromodomain helicase DNA binding protein 5)
- RFC1 (replication factor C subunit 1)
- ATP13A1 (ATPase 13A1)
- COL1A1 (collagen type I alpha 1 chain)
- COX4I1 (cytochrome c oxidase subunit 4I1)
- WRNIP1 (WRN helicase interacting protein 1)
- LOC646626
- MKI67 (marker of proliferation Ki-67)
- NOP56 (NOP56 ribonucleoprotein)
- MTHFD2 (methylenetetrahydrofolate dehydrogenase (NADP+ dependent) 2, methenyltetrahydrofolate cyclohydrolase)
- HNRNPR (heterogeneous nuclear ribonucleoprotein R)
- WDR44 (WD repeat domain 44)
- ZNF638 (zinc finger protein 638)
- RALYL (RALY RNA binding protein like)
- SP1 (Sp1 transcription factor)
- LPCAT2 (lysophosphatidylcholine acyltransferase 2)
- MSTO1 (misato mitochondrial distribution and morphology regulator 1)
- RPTOR (regulatory associated protein of MTOR complex 1)
- GRAMD1C (GRAM domain containing 1C)
- C1D (C1D nuclear receptor corepressor)
- CAMKK2 (calcium/calmodulin dependent protein kinase kinase 2)
- PRPF19 (pre-mRNA processing factor 19)
- PSIP1 (PC4 and SRSF1 interacting protein 1)
- ZW10 (zw10 kinetochore protein)
- TTC27 (tetratricopeptide repeat domain 27)
- RALY (RALY heterogeneous nuclear ribonucleoprotein)
- PDCD10 (programmed cell death 10)
- GFAP (glial fibrillary acidic protein)
- NARS2 (asparaginyl-tRNA synthetase 2, mitochondrial)
- YEATS4 (YEATS domain containing 4)
- CSTF1 (cleavage stimulation factor subunit 1)
- HNRNPA3 (heterogeneous nuclear ribonucleoprotein A3)
- APOOL (apolipoprotein O like)
- NDUFAF5 (NADH:ubiquinone oxidoreductase complex assembly factor 5)
- CGGBP1 (CGG triplet repeat binding protein 1)
- ALYREF (Aly/REF export factor)
- SVIP (small VCP interacting protein)
- SFT2D3 (SFT2 domain containing 3)
- MYOZ2 (myozenin 2)
- CCDC88A (coiled-coil and HOOK domain protein 88A)
- FSTL1 (follistatin like 1)
- PRKCD (protein kinase C delta)
